Organism: Xenopus tropicalis
Source: Alliance of Genome Resources disease annotations
Evidence codes: IEA electronic annotation

Associated genes (3):
- mpv17 (mitochondrial inner membrane protein MPV17): implicated via orthology, IEA based on Mpv17 (Dme), mpv17 (Dre)
- slc25a10 (solute carrier family 25 member 10): implicated via orthology, IEA based on DIC1 (Sce)
- twnk (twinkle mtDNA helicase): implicated via orthology, IEA based on Twnk (Mmu)

Further genes annotated to more specific terms (27):
agk aqp4 dguok fbxl4 guk1 lig3 LOC100487834 LOC100497159 LOC116410962 mgme1 mpv17l mpv17l2 mrm2 msto1 opa1 polg polg2 rrm2b slc25a21 slc25a4 slc25a5 sucla2 suclg1 tfam timm29
tk2 tymp

Disease: mitochondrial DNA depletion syndrome
A mitochondrial metabolism disease that is characterized by significant reduction in mitochondrial DNA in affected tissues, resulting in impaired mtDNA-encoded protein synthesis and energy production in the affected tissues and organs.
Identifier: DOID:0070329
Synonyms: mitochondrial DNA depletion syndromes; mtDNA depletion syndrome
Parent terms: is a mitochondrial metabolism disease
Child terms with annotated genes: mitochondrial DNA depletion syndrome-21 (1); mitochondrial DNA depletion syndrome 16 (1); mitochondrial DNA depletion syndrome 16B (1); mitochondrial DNA depletion syndrome 17 (1); mitochondrial DNA depletion syndrome 18 (1); mitochondrial DNA depletion syndrome 19 (1); mitochondrial DNA depletion syndrome 20 (1); mitochondrial myopathy and ataxia (1); mitochondrial DNA depletion syndrome 3 (5); Alpers-Huttenlocher syndrome (3); mitochondrial DNA depletion syndrome 5 (1); mitochondrial DNA depletion syndrome 6 (4); mitochondrial DNA depletion syndrome 9 (1); mitochondrial DNA depletion syndrome 11 (2); mitochondrial DNA depletion syndrome 12a (1); mitochondrial DNA depletion syndrome 13 (1); Sengers syndrome (4); mitochondrial DNA depletion syndrome 12b (2); mitochondrial DNA depletion syndrome 14 (1); mitochondrial DNA depletion syndrome 15 (1); Mitochondrial DNA Depletion Syndrome, MNGIE Type (4); Mitochondrial DNA Depletion Syndrome, Myopathic Form (1); Mitochondrial DNA Depletion Syndrome, Hepatocerebral Form, Autosomal Recessive (1)
